Organism: Homo sapiens
Source: ChEA3 tissue library, other lower GI
Content: genes co-expressed with the factor in samples of this tissue

Co-expressed genes (300):
RP11-566K19.12 TMEM192 NEK5 PRRG3 ZRSR2 ZNF844 SLC35E3 CD200 ZNF713 IFT54 FAM133B BBOF1 YIPF4 EIF5B UPF2 DOCK8-AS1 TRIM72 PRP4K LARP1B SVIP GBP1P1 ZC3H13 DDX46 E2F3P2 STPG1
SGO2 CFAP251 TAF1D CNR2 HEBP2 TMEM161B RASEF C5AR2 SNX22 GOSR1 NUDT17 DNAAF1 VMAC TRIM73 AC110926.4 C15orf40 MTDH METTL21A TSLIG3C ZDHHC24 MT-ND3 ZNF791 ARHGAP8 SLC27A5 LIN52
AC073065.3 ZNF8 ECI1 HMGB1P39 MOBP ZMYND8 LRRC69 YTHDC1 MAGI1 HEPACAM CICP27 ANAPC16 POLR1G IHO1 DNAL1 SYAP1 GIGYF2 TRAPPC2 PCBD2 PNPT1 HOXB7 AK9 RNFT2 SPRYD4 ZNF382
ZBTB8A RFC1 RP11-229P13.2 GPR12 SLTM ZNF321P EFCAB12 MPHOSPH8 DYNC1I2 FRMPD1 LRRD1 NSRP1 WDR70 CTRC SFSWAP ZNF383 DMC1 ZBTB8B CBX3 TRMT10B SRRM1 C17orf75 PRXL2C RSRC2 NUBPL
RIPPLY3 CCL16 CCDC191 ZNF302 HINFP MEMO1 WHAMM SNRNP27 ZNF793 CFAP221 CEP104 PPP1R13L SAG CHST12 SYF2 EID2B DOC2A GEMIN6 HNRNPM GPAA1P2 MANSC1 RSBN1L SELENOS PGBD4 PRRG4
HMGB1P5 EFCAB11 CWF19L2 CA5A PAX2 ZNF665 GARRE1 NKAP ORC6 NHERF2 FAM227A MTO1 KIF6 SYNE4 WDR31 MTRNR2L4 NRDE2 DNAJC7 LARP7 DFFA EMX2 SDCCAG8 DNMT1 NOP58 SHOX
KNOP1 KCNJ14 CMTM7 NANOG SLC35E1 MMACHC ZNF26 DYNC2I1 METAP2 RBM22P2 NUGGC LRRC74B PTGES3L SLC25A33 ZNF101 LYRM7 ARHGEF35 LRTOMT KLK11 GFOD2 GCNA LRRFIP1 RP11-124D2.7 POLR2J3 RGSL1
GABPB2 FUT1 WDR38 TMCO1 MEFV RP11-2I17.1 RALBP1 EXPH5 RASGRP3 NPFFR1 AHI1 PCDHB1 CMB9-22P13.1 HAMP CDHR4 ATP5ME HCAR1 CETN2 CACNG8 RP4-701O16.5 ZNF835 TMEM266 ARB2A GTF2IRD2 TATDN3
RPL32P3 MRI1 EIF3J AP1S3 CYP4F8 MRPL41 OPA3 RP11-680E19.1 CAPS DNAAF4 FAM110D RNPC3 KCNJ5 TMEM213 ANKRD18B ZNF556 GPAA1P1 GUSBP3 PTPN2 GDPGP1 LRRC57 TMEM116 SMARCA4 ZSCAN5A SEC62
DUSP28 MORN3 CTC-543D15.1 PRPF38B CWC25 MPV17L PMS2P1 TSPAN10 FAM177A1 RSRC1 CFAP97D1 CCR4 POLR1C TRAPPC5 DRC9 ATP1A4 LRRIQ1 ZNF7 GADD45GIP1 TBCCD1 MSX1 RAD9A EIF2S2 NDUFV3 AC025335.1
SRP19 DENND6B FHAD1 FBXL18 LDLRAD2 ARID4B AIRIM PPIG SH2D3A CTC-479C5.12 ZNF283 SPINK9 GPATCH1 CCDC38 ETFBKMT SMIM22 PHACTR4 MT-ND4L RNF168 ZNF843 RSPH3 LA16C-431H6.6 OTUD7B OR7E94P FBXO48
VPS53 CACNA1A MAP3K13 TMEM40 HMGB1P31 ZNF554 ANKRD11 AFMID ANKRD20A1 RHEX SLC26A8 DRC8 BTBD7P1 PIGX AK7 NMT2 C18orf32 CSPP1 MITD1 PFDN1 CIMIP2A ERICH1 ANKRD18A CABYR FOXH1

Transcription factor: ZNF396 (zinc finger protein 396)
